Organism: Homo sapiens
Source: Enrichr library Rummagene transcription factors
Set type: gene sets mined from supplementary tables of open-access papers
Resource: https://rummagene.com/

Genes (92):
- OLFML3 (olfactomedin like 3)
- RPS6KB1 (ribosomal protein S6 kinase B1)
- PREX1 (phosphatidylinositol-3,4,5-trisphosphate dependent Rac exchange factor 1)
- BMP7 (bone morphogenetic protein 7)
- BCL9 (BCL9 transcription coactivator)
- P2RY6 (pyrimidinergic receptor P2Y6)
- NOTCH2 (notch receptor 2)
- HIPK1 (homeodomain interacting protein kinase 1)
- ZMYND8 (zinc finger MYND-type containing 8)
- RIPOR3 (RIPOR family member 3)
- RAE1 (ribonucleic acid export 1)
- VMP1 (vacuole membrane protein 1)
- NCOA3 (nuclear receptor coactivator 3)
- CASQ2 (calsequestrin 2)
- DOK5 (docking protein 5)
- FOXA1 (forkhead box A1)
- USP32 (ubiquitin specific peptidase 32)
- PDE4DIP (phosphodiesterase 4D interacting protein)
- GNAS (GNAS complex locus)
- SYCP1 (synaptonemal complex protein 1)
- NPEPL1 (aminopeptidase like 1)
- PARD6B (par-6 family cell polarity regulator beta)
- TRIM37 (tripartite motif containing 37)
- SKA2 (spindle and kinetochore associated complex subunit 2)
- NHLH2 (nescient helix-loop-helix 2)
- PTPN22 (protein tyrosine phosphatase non-receptor type 22)
- SYT6 (synaptotagmin 6)
- CA4 (carbonic anhydrase 4)
- PRMT6 (protein arginine methyltransferase 6)
- MAB21L3 (mab-21 like 3)
- TBX4 (T-box transcription factor 4)
- ATP1A1 (ATPase Na+/K+ transporting subunit alpha 1)
- NLE1 (notchless homolog 1)
- TUBD1 (tubulin delta 1)
- CHCT1 (CHD1 helical C-terminal domain containing 1)
- AP4B1 (adaptor related protein complex 4 subunit beta 1)
- BCAS2 (BCAS2 pre-mRNA processing factor)
- SEC22B (SEC22 homolog B, vesicle trafficking protein)
- TSHB (thyroid stimulating hormone subunit beta)
- TCHHL1 (trichohyalin like 1)
- EYA2 (EYA transcriptional coactivator and phosphatase 2)
- SLC25A24 (solute carrier family 25 member 24)
- SULF2 (sulfatase 2)
- ZNF217 (zinc finger protein 217)
- S100A11 (S100 calcium binding protein A11)
- TBX2 (T-box transcription factor 2)
- FBXO28 (F-box protein 28)
- VAV3 (vav guanine nucleotide exchange factor 3)
- BRIP1 (BRCA1 interacting DNA helicase 1)
- USP6 (ubiquitin specific peptidase 6)
- NRAS (NRAS proto-oncogene, GTPase)
- TSPAN2 (tetraspanin 2)
- CSDE1 (cold shock domain containing E1)
- PMEPA1 (prostate transmembrane protein, androgen induced 1)
- INTS2 (integrator complex subunit 2)
- SPO11 (SPO11 initiator of meiotic double strand breaks)
- TTC6 (tetratricopeptide repeat domain 6)
- CTCFL (CCCTC-binding factor like)
- SIKE1 (suppressor of IKBKE 1)
- DCLRE1B (DNA cross-link repair 1B)
- ATP8B4 (ATPase phospholipid transporting 8B4 (putative))
- SLC22A15 (solute carrier family 22 member 15)
- VAPB (VAMP associated protein B and C)
- RBM38 (RNA binding motif protein 38)
- TEX2 (testis expressed 2)
- MED13 (mediator complex subunit 13)
- RAD51C (RAD51 paralog C)
- PTPRT (protein tyrosine phosphatase receptor type T)
- CYP24A1 (cytochrome P450 family 24 subfamily A member 1)
- NTNG1 (netrin G1)
- PPM1D (protein phosphatase, Mg2+/Mn2+ dependent 1D)
- BCAS1 (brain enriched myelin associated protein 1)
- RAB22A (RAB22A, member RAS oncogene family)
- PFDN4 (prefoldin subunit 4)
- APPBP2 (amyloid beta precursor protein binding protein 2)
- CDC27 (cell division cycle 27)
- TRIM33 (tripartite motif containing 33)
- KCND3 (potassium voltage-gated channel subfamily D member 3)
- BCAS3 (BCAS3 microtubule associated cell migration factor)
- CDH4 (cadherin 4)
- RAB3IP (RAB3A interacting protein)
- TEX14 (testis expressed 14, intercellular bridge forming factor)
- HEATR6 (HEAT repeat containing 6)
- PECAM1 (platelet and endothelial cell adhesion molecule 1)
- CDYL2 (chromodomain Y like 2)
- STX16 (syntaxin 16)
- PPM1E (protein phosphatase, Mg2+/Mn2+ dependent 1E)
- HYDIN (HYDIN axonemal central pair apparatus protein)
- ZBP1 (Z-DNA binding protein 1)
- ARFGEF2 (ARF guanine nucleotide exchange factor 2)
- AMPD1 (adenosine monophosphate deaminase 1)
- DENND2C (DENN domain containing 2C)

Gene list: PMC3500769-srep00875-s3.xls-XBP1-Time 24 XBP1
Study: PMC3500769
